Organism: Homo sapiens
Source: DSigDB
Evidence: ChEMBL activity

Targets (11):
- ALDH1A1 (aldehyde dehydrogenase 1 family member A1): Potency 354.8 nM
- CBX1 (chromobox 1): Potency 44668.4 nM
- CYP1A2 (cytochrome P450 family 1 subfamily A member 2): AC50 12589.2 nM; AC50 31622.8 nM
- CYP2C19 (cytochrome P450 family 2 subfamily C member 19): AC50 3981.07 nM; Potency 3981.1 nM
- CYP2C9 (cytochrome P450 family 2 subfamily C member 9): AC50 19952.6 nM; AC50 1995.26 nM; Potency 1995.3 nM; Potency 19952.6 nM
- EHMT2 (euchromatic histone lysine methyltransferase 2): Potency 707.9 nM
- HPGD (15-hydroxyprostaglandin dehydrogenase): Potency 3981.1 nM
- HSD17B10 (hydroxysteroid 17-beta dehydrogenase 10): Potency 251.2 nM; Potency 1258.9 nM; Potency 25118.9 nM
- MTOR (mechanistic target of rapamycin kinase): Potency 4645.1 nM; Potency 2930.9 nM; Potency 2612.2 nM
- RELA (RELA proto-oncogene, NF-kB subunit)
- THPO (thrombopoietin): Potency 3981.1 nM

Compound: Pyrrolidine dithiocarbamate
